TFAP2C (transcription factor AP-2 gamma)
Homo sapiens, ChIP-Atlas target genes

Method: ChIP-seq peaks within 1 kb of the transcription start site, averaged over public experiments; at most 1,000 genes are listed

Genes ranked by mean peak score (1000):
SNRPB2, STX16, ARL14EP, DDX17, PPM1D, MATCAP2, SNX5, MGME1, MYCBP2, OTUB1, YARS2, TMEM14A, NME7, BLZF1, NSA2, GFM2, SPSB2, RESF1, ZNFX1, AVPI1, CST9, DDX59, STARD4, PICALM, SLC29A2,
SLC25A42, CNOT3, P2RY2, MLYCD, TNFAIP1, IFT20, RFC1, KIAA0319, TPRA1, ABRAXAS1, ZNF566, MFSD8, ABHD18, MCM2, APEH, TADA3, ARPC4-TTLL3, ARPC4, PRICKLE4, FRS3, ZC3H10, DYNLT2B, KATNBL1, RAD52, ZNF638,
TIMM50, WDR74, LRFN4, ZNF337, SULT1A4, SULT1A3, SLC39A1, NDUFV3, IFRD1, OSBPL2, EPB41L2, LRRC37A3, HECTD1, TRIM52, TSLIG3B, HMCN1, ANKRD36C, CEP112, RSRP1, CSTF3, EPS8, MAPK8IP3, SH2B3, GOLGA5, KLHL11,
TPK1, SERTAD3, ANKRD36, CFDP1, C7orf25, BZW2, ANKMY2, MMAA, RBM15, CDK18, SLC38A9, ST6GAL1, ZHX1-C8orf76, ZHX1, SESN1, CEP57L1, RPS16, FBXO4, SLC26A2, STK36, RNF25, NIPSNAP2, MAP2K1, BAG3, RNF168,
TRIB1, RNF32, ALMS1, WDR83, MAN2B1, FAM76A, MKNK1, DYNC2I1, ORAI1, LIMK2, EHMT1, SRSF1, HDAC4, MIB1, TTC21B, SMIM10L1, PRH1-TAS2R14, NBN, MACROD1, LUC7L2, ZNF169, NCOA1, KEAP1, TMEM9, SNAP47,
JMJD4, RBMXL1, KYAT3, SHB, DHTKD1, NECAP1, SS18L2, ATOSA, HSH2D, SPOP, PLEKHB1, ARMC12, RBM22, DAG1, CCNG2, DYNLT3, ENTPD8, CEP170B, SENP8, MYO9A, RGS9, NOC3L, CATSPERG, ST20-MTHFS, CERS6,
ADD1, GALM, CLIP1, PMS1, ORMDL1, ANKHD1-EIF4EBP3, ANKHD1, MARCHF10, ABT1, KRT8, RPRD2, PYROXD2, BTBD1, RBM28, SAE1, ZNF750, ALG10, ZNF181, MAP4, FRMD6, STRIP2, NUP42, HBS1L, CD55, RHBDF1,
SLC66A3, NUAK1, TMEM170A, USP33, AKR1A1, PBK, THAP12, GVQW3, DPP3, ARL6IP1, WWOX, TRIM37, THYN1, ACAD8, PMS2, AIMP2, PDE4DIP, CARS2, SERPINI1, PDCD10, NSUN6, ROPN1, PARK7, SGK1, HAPSTR1,
STK25, SEMA4F, ACCS, GEM, SACK1A, TIGD6, HMGXB3, PROSER1, NHLRC3, CERS5, FLOT1, PHLDB2, ANKRD34C, PXMP2, POLE, AUNIP, TMTC3, CEP290, HNRNPH1, LRRC20, RPP25L, HSPA9, CCDC88C, KLHL26, ATXN10,
MED16, DRC8, HM13, CDC25C, ZNF639, LARP1B, HOMEZ, C2CD2L, PDCD6, HIBCH, OSBPL1A, WIZ, NDUFA10, AARS2, TRAPPC4, RPS25, LSM1, BAG4, ZNF335, GATAD1, RNF43, C1orf159, S100A16, FAM3C, C12orf75,
KLC2, YTHDF2, PARP4, C21orf91, CAPN5, MTIF3, ZNF76, PRKAB2, CHD1L, PPP1R12C, KCTD3, HCFC2, GLT8D2, VKORC1, MRPL44, CA2, ZYX, MAST4, CDC7, MAP3K3, ATP1B3, MSANTD2, SBNO1, LPIN2, ANKAR,
SCMH1, SLC25A36, SRSF4, RSF1, AAMDC, LIMS1, BCL2L1, PLK3, PHF3, LATS1, ZFP64, BTBD8, ZZZ3, MB, PEX2, SCAF8, EEA1, SLC7A2, TSFM, RNF220, TBL1XR1, CHPT1, CCDC7, MYDGF, HIBADH,
PLEKHG5, TRMT1L, SWT1, ROPN1B, ANKRD10, TEAD1, SOX6, C11orf58, PLEKHA5, HEBP2, PIAS4, FHIP1B, FMO4, PLEC, NEU1, AADAT, YARS1, S100PBP, POU5F1, GPR137, STK10, RNF31, PSME2, NLRX1, ANKRD36B,
ITGB1, WDR37, TAP1, PSMB9, G3BP1, TSPAN3, HK2, LSR, RPL36AL, MGAT2, NME6, PKP2, GCN1, MED11, PTP4A2, STX4, ZNF155, PKIB, CDKL2, AIPL1, WSB1, KIF21A, SETBP1, ZGRF1, LARP7,
SLC35E2A, DEPDC1B, PRIM2, BCAT2, PLCB4, FIS1, NR1D2, NKIRAS1, FAM47E, SSH3, CALHM2, GSR, TRIM56, KYAT1, GXYLT1, GAS2L1, PNKD, ADAP1, CLDN12, BEGAIN, VPS26C, MRPS2, PIERCE1, TFRC, SUFU,
TENT5A, TTC9C, HNRNPUL2, CCNL1, FAM47E-STBD1, S100A13, S100A1, ZNF24, MTUS1, FUT8, MICB, RIGI, OPN3, CHML, STOM, EEPD1, RANBP9, FHIP2A, LYPD3, SCAND1, GDF5, CEP250, EED, SIRT6, ANKRD24,
PHTF1, AP5S1, PA2G4, NCKAP5L, SMARCD2, CCND1, PPP1R13L, STAU1, STC2, GAPVD1, FADS3, FUT4, AMOTL2, HPRT1, RBM45, PDK1, HIGD2B, BBS4, CFLAR, SLC4A8, MAML1, ZNG1E, TSC22D2, COMT, CD320,
GPX1, ECI1, RRM2B, CYB561, ZNF331, RNFT1, SLC35E2B, OXSR1, SMG1, FAAP20, ZNF25, PPP1R3C, RHOBTB2, SNX8, RDX, BCAR1, ZNF302, SLC19A2, L3HYPDH, JKAMP, BTBD3, SCARB1, CANX, ARMH3, GARRE1,
HES4, IQCE, SHCBP1, TMEM237, ARPC1B, TRIM59, NUCKS1, GMFB, IFT54, SHLD2, GLUD1, SAMTOR, FANCA, PRUNE2, RIF1, ZNF891, ZNF10, SYT7, RANBP2, ATAD2B, DACT3, ALDH1B1, RAD50, CTH, RAB19,
PAAF1, COA4, CYP51A1, NRL, DCAF11, ZNF140, SGK3, ING2, IKBKG, CKS2, ZBED11, TTC17, HEMK1, BIN1, ZNF790, NPPB, RAD51D, MTMR14, GNPNAT1, RYBP, OSGIN2, CASP9, ARL8B, MTRNR2L8, RBM34,
RAD18, MAP3K2, TRIM26, ACTR1B, ZNF736, CCDC169-SOHLH2, CCDC169, MCM9, VASP, HPS6, KLF11, PDIA4, EXOG, NNT, MDM2, BLOC1S1, RPIA, GALNT6, MRPL34, DNAJB1, PALM2AKAP2, HK1, TRIM27, C19orf53, TTC7A,
MCFD2, MCM3, DHX8, SETD2, TPTE2, MCC, CCNO, ADGRE5, ERCC1, U2SURP, GTF2H4, CGN, PARD3B, ZAR1L, BRCA2, UBA6, RABEP1, NACC1, ZBTB8A, SLC3A2, BMP2K, SKA2, PRR11, PRPSAP1, GUCA2A,
CPOX, IFT88, SLC12A2, ITPR2, RFK, TRMT2A, RANBP1, SEC22C, SGF29, POLR1G, ANXA6, SF3A3, ATP1A1, C1orf53, CEP63, ANAPC13, G6PD, TBCE, RUSC1, TRMT11, IRF1, NT5DC3, FZD5, MPC2, DCAF6,
USP30, SCGB1D2, FUCA1, NCOA2, SOD2, ZC3H15, B4GALT1, TMEM37, SREBF1, THAP1, MAPK8, TNFAIP8, TDRKH, SLC1A5, NADK2, LRTOMT, PRPF6, ZSCAN2, MRPL38, PAN3, ORAI3, HSPH1, ACAT2, LOXL3, DOK1,
CDCA7L, MAFA, GPRC5A, GAA, TECR, PKMYT1, NTAN1, CHEK1, SFXN4, SRP9, RPS10-NUDT3, RPS10, PPP1R15B, NUMA1, IL10RA, PSEN2, ZC3H18, CNN3, SLC25A28, DNAJA2, EIF4A3, SH2B2, MYLIP, FNDC3A, CAPRIN1,
CYB561D1, MAZ, PPP4R3A, ALDH7A1, TMEM222, NADK, KCNS3, C1orf216, THOC5, HNRNPA3, TTLL1, HNRNPD, TAF11, NFU1, LRATD2, LAMB2, GOLGA4, UBR2, SMG9, ATRN, COX6A1, ACO1, BAIAP2, FHDC1, TMC4,
PRDM11, NRAS, SLC39A14, CASKIN2, INVS, ERP44, SLC35A1, RASSF1, TRAM2, ST6GALNAC4, SH3BGR, SLC22A4, SHC1, CKS1B, STK26, OBSL1, INHA, PLLP, WASHC4, SDF4, B3GALT6, TRIM36, LSM5, ASB1, YWHAZ,
TOR3A, EID2, PLXNA3, PDE4A, DNAL1, FNDC5, CYP20A1, CST6, UEVLD, MAPT, PDZD9, XKR8, GLIS2, NAGLU, KLF3, TOMM34, FBXL5, AVL9, HEY1, MIF, POFUT3, POLR1D, RNF139, PITRM1, ZDHHC12,
ETF1, KCTD11, DDHD2, ZDHHC17, PIP4K2B, FBXO46, HERC3, GPR78, MAGI1, REST, PRKCZ, PYURF, PIGY, PRR15, PIM3, METTL8, DCAF17, STPG1, NIPAL3, TMEM8B, FAM221B, DEPDC5, DNAJC6, GDPGP1, CIB1,
WDR54, C2orf81, CNDP2, RAB3IP, ACACA, RNF207, CCDC92, HSPA5, MTMR4, C6orf89, CISD3, DHX30, ANO6, CDCA7, PLOD2, SKIL, UTP3, EIF4A1, RPL12, LRSAM1, SLC25A38, MTRNR2L2, SERPINB8, UFL1, PLXNB2,
RGPD5, MBNL2, RFXAP, ZCWPW2, AZI2, PARM1, SLC29A1, PSD3, DGLUCY, KIF22, LLGL2, TBC1D17, AKT1S1, AKAP1, CYP4V2, HSCB, CHEK2, SERINC4, FAM162B, MORF4L1, ZNF664-RFLNA, ZNF664, LSMEM1, PCID2, CUL4A,
C1GALT1, UTP18, MBTD1, SARNP, ORMDL2, RPL22, TEC, EHBP1, RASGRF1, FBRS, GTF2IRD2B, USF3, PYCR2, ZNF444, TLNRD1, TENT2, CELF1, PKD2L2, NOXA1, LAD1, HHIPL1, DDX39B, DYNLT4, ARSA, DSN1,
RPS6KA4, SEMA3B, CCDC28A, EXOSC5, BCKDHA, ATG9B, WDR87, SIPA1L3, FXYD3, GMPR, PLCG1, COXFA4, LNX2, LHX2, KLHL12, GPR155, MCRS1, CIB3, KIFC3, SEC14L5, RGPD6, SLC20A1, FZR1, CITED4, ATIC,
ENTPD5, BBOF1, CAMLG, FRG1, TDRD5, AGAP3, SFXN5, SECISBP2, ESYT1, PDK2, ISCA1, TRAPPC3, MAP7D1, SLC25A35, MICA, CLDND2, SH3TC2, SWAP70, MATR3, TPT1, MYL5, ATP5ME, ASCL5, FBXO11, DENR,
MGAT5B, TCF25, RAD9A, SMPDL3A, TNFRSF10B, SLC9A8, PCBD2, WBP1L, WNT9A, PIK3C2B, FRS2, CD164, ZNF487, RUSC2, CPLX2, MCM6, DIABLO, CCNI2, UBE2B, CDKL3, PMEL, CDK2, MTFP1, SLC44A1, ABTB2,
LYRM1, MDGA1, TRIM45, MAP3K5, MRFAP1L1, NIFK, STS, SERTAD4, MLLT10, ATF7-NPFF, ATF7, ACOT2, TRIP12, KHSRP, FBXO36, ZNF607, HEATR5A, HMCES, POC1A, FLAD1, NEDD8-MDP1, NEDD8, GMPR2, GRAMD1B, ZNF143,
NUP107, SPRYD4, NRK, SF3B2, IVNS1ABP, BACC1, JMJD8, INTS2, TYSND1, LOC112694756, TAF7, SPIDR, ADCK5, MLEC, BCLAF1, POFUT2, STK4, CAMP, LSM8, SAMHD1, ASNSD1, ASDURF, FUBP1, DNAJB4, TMPRSS9,
AKAP12, PDE4D, RIC8B, METTL9, NDUFS6, DLC1, SPRYD7, GSTP1, IFT38, UBTD1, MMS19, HES1, UIMC1, POLR1E, INO80, PLA2G12A, NET1, REL, ECH1, MTA3, KCNG3, ZNF583, RNF103, RRAS, KCTD1,
KRTCAP3, SNAP25, MCCC1, CAST, UBE2F, PAFAH2, USP53, MICAL1, SIRT4, TSPAN13, USP15, KIDINS220, NRN1L, FKBP4, TMEM42, HSP90AA1, PKM, PTPN6, PSENEN, GLIPR2, PPP2R5B, POLR1H, TEN1, ACOX1, CSTF2,
ESRP1, SEPTIN9, CARD19, TOP2A, AURKAIP1, VIPR1, ADGRE2, R3HCC1L, TPD52L2, TRMT6, MCM8, TOP3A, SMCR8, PTGES3, SOX15, BSG, NAA40, KCTD7, ZDHHC20, NAA60, JAK2, MTRES1, ARAP1, GLDN, GOLIM4
